# PITX3 (paired like homeodomain 3)

Organism: Homo sapiens
Source: ChEA3 tissue library, breast
Content: genes co-expressed with the factor in samples of this tissue

Co-expressed genes (300):
RP11-113D6.3, RP11-347H15.6, SYF2P1, PRSS3P5, TOMM22P3, OR10B1P, CTBP2P3, AC016696.1, RP11-788A1.1, WBP1LP11, RP11-12D5.3, RP11-158C21.2, IFNA5, TSEN15P3, HTR1A, IGHV3-54, KRTAP9-12P, RP11-457P14.6, RPL12P45, RPL12P40, MYO1H, RPL30P6, JPH3, ZACNP1, RP1-144C9.2,
FKBP4P8, FTLP16, KRTAP12-4, SLC6A18, RP11-758I14.2, SDHCP1, RP11-643N23.2, AC006326.3, CNN2P1, RP5-1014O16.1, OR5F2P, SLC22A11, RP4-620E11.5, REM2, SOX21, AC114783.1, SLC66A2P1, NAP1L4P2, OR7E97P, H1-7, KCNV2, RP11-350E12.5, CHCHD4P5, PPY, RP11-136I13.1,
RPL23AP3, OR7A10, CLIC4P3, RPL6P2, KRT3, IL27, KRTAP10-12, CD300C, OR2J3, CFL1P8, OR13J1, RP6-29D12.2, OR51A5P, OR10H5, RP11-139E19.2, KRT18P14, PSMA3P1, GLRA4, GPHB5, HMGN2P21, MTND4P8, OR6C75, ACTL7A, RP11-368M16.6, PRM2,
TRGV5P, LETM1P2, GEMIN8P3, GSTM2P1, RP11-832N8.1, TEX44, OR5M3, TSEN2P1, FKBP4P7, KRT35, RPL23AP83, RP11-566K19.8, DEFT1P, AC005255.6, GK2, RPL36AP33, TMEM59L, RABGEF1, RP11-328P23.2, RP11-320P11.1, RPL12P18, ERVW-2, RPL17P35, CDH16, TRBV7-2,
TRBV29OR9-2, CYCSP44, MYBPC3, PRM3, PHOX2A, CYCSP40, RP11-216M21.8, RP4-673D20.3, SLC29A4P1, AL356806.3, ASIP, PAICSP2, TMEM38A, LRRC3C, FAM25BP, RP11-629P16.1, OR2AG2, LCN8, SLC5A11, STOML1, RP11-388E23.3, ZNRF4, RP11-535I24.2, RP11-160N1.8, RPN1,
OR6L1P, ATP6V1E1P1, NYNRIN, SOX3, CNIH2, SLC25A5P9, ADGRB2, SUPT20HL1, RAB6B, C20orf202, SPATA31F3, RP11-336N8.2, MAPKAPK5P1, OR8D2, OR7H1P, RP11-374M1.10, RPSAP65, RP11-767C4.1, GS1-388B5.3, OR7E19P, MBL3P, DPF1, CTD-2021A8.2, TNP2, TRBV10-3,
SCRT1, TNFRSF8, CTD-2571E19.3, OR7E154P, RP11-415K20.1, KIR2DS4, C11orf87, OR14K1, RP11-203F10.1, OR9Q2, RP11-340I6.5, QRFP, TRBV20OR9-2, MAGEE2, CTD-2195M18.2, SAGE3P, RPS17P8, EGLN1P1, ESPNL, RPL12P43, SLC6A2, FTLP4, APOBR, NKX6-1, CYP11B2,
KIF4B, SLX9P3, RP11-146D12.5, SLC25A47P1, TARS2P1, RP11-561N12.5, ZSCAN1, PPP2R2B, CD40, YPEL4, CTD-2026D23.1, RP11-364M6.1, SRRM4, GAST, CDV3P1, RP11-1166P10.6, OR51V1, RPL23AP72, AC012354.8, DKKL1P1, FGD2, OR8R1P, MAFA, SIGLEC20P, SCN2B,
CDRT15, CCM2L, CICP11, IGHV1-24, PRPF40B, DBX1, TRIM60P19, RP11-77O7.1, BSN, RPL35AP35, PHKG1P2, RP4-756H11.4, GPR148, CHCT1, RP11-555K2.2, RP1-95L4.4, BHLHE23, ALG1L12P, RUNDC3B, ABC12-47964100C23.1, RPL23AP41, RP1-319M7.2, ARF1P3, TEX26, PAICSP3,
RP4-593M8.1, USP17L5, DNAH17, PROK1, HNRNPDLP4, NPAS4, GPC5, RP11-814E24.3, RPS2P1, RPL23AP12, VPS37D, RP11-478C1.8, ABCC6P2, SIGLEC1, FAM153CP, TRBV11-3, RP11-613E4.4, CTD-2587H24.1, RP11-344N17.12, OR2Y1, PRDM10, DOCK11P1, FAM166AP10, ATP5MC2P1, TPT1P8,
RCC2P4, NTN1, LUZP2, OR8A1, HGH1, TEX13D, SLC22A25, ASMT, SUMO2P3, CCDC63, RP11-568K15.2, ERP29P1, DGKG, RP11-219H23.2, SOX8, TMEM179, NTRK1, RP11-385J1.3, RP11-740N7.4, HMGB3P23, RP11-639F1.3, ALX1, RP11-497H16.7, PCMTD1P2, AC118758.1,
RP11-149F8.4, SLC25A6P1, ABHD17AP9, GARIN5B, OR51T1, HRK, OR7A15P, WAS, ANKRD23, ISM2, OR1E1, GPR142, OR1S2, RPL5P11, KASH5, OR4C11, RP11-86K22.1, OR10Q2P, GHRHR, RP11-589C21.2, RP5-1042K10.12, HSPB9, CTD-2267D19.7, LEFTY2, CIB4
